transcription-coupled nucleotide-excision repair
Escherichia coli K-12, Gene Ontology annotations

The nucleotide-excision repair process that carries out preferential repair of DNA lesions on the actively transcribed strand of the DNA duplex. In addition, the transcription-coupled nucleotide-excision repair pathway is required for the recognition and repair of a small subset of lesions that are not recognized by the global genome nucleotide excision repair pathway.

Identifier: GO:0006283
Synonyms: TC-NER; transcription-coupled NER; transcription-coupled repair
Parent terms: is a nucleotide-excision repair
Child terms with annotated genes: transcription-coupled nucleotide-excision repair, DNA damage recognition (1)
Aspect: biological process
Evidence codes: EXP inferred from experiment; IDA direct assay; IMP mutant phenotype

Genes annotated directly (1):
- mfd (transcription-repair coupling factor): acts upstream of or within, EXP PMID:1763073; IMP PMID:1763073; IDA PMID:22960746; IDA PMID:8465200
